GO term: (1->3)-beta-D-glucan binding
Species: Rattus norvegicus
Database: Gene Ontology annotations
Description: Binding to a (1->3)-beta-D-glucan.
Identifier: GO:0001872
Synonyms: 1,3-beta-D-glucan binding
Parent terms: is a polysaccharide binding
Aspect: molecular function
Evidence codes: IEA electronic annotation; ISO sequence orthology

Genes annotated directly (4):
- Clec4m (C-type lectin domain family 4 member M): enables, IEA; ISO
- Clec7a (C-type lectin domain containing 7A): enables, IEA; ISO
- Klrh1 (killer cell lectin-like receptor subfamily H, member 1): enables, IEA
- Ptx3 (pentraxin 3): enables, ISO
